GO term: DNA damage response
Species: Candida tropicalis MYA-3404
Database: Gene Ontology annotations
Description: Any process that results in a change in state or activity of a cell (in terms of movement, secretion, enzyme production, gene expression, etc.) as a result of a stimulus indicating damage to its DNA from environmental insults or errors during metabolism.
Identifier: GO:0006974
Synonyms: cellular DNA damage response; cellular response to DNA damage stimulus; response to genotoxic stress
Parent terms: is a cellular response to stress
Child terms with annotated genes: DNA repair (68); DNA damage tolerance (1); intrinsic apoptotic signaling pathway in response to DNA damage (3); signal transduction in response to DNA damage (11); DNA repair-dependent chromatin remodeling (2)
Aspect: biological process
Evidence codes: IEA electronic annotation

Genes annotated directly: acts upstream of or within, IEA (30):
- PPH3 (phosphoprotein phosphatase PP4 catalytic subunit)
- CTRG_04324 (protein kinase regulatory subunit)
- CTRG_04475 (phosphoinositide binding protein)
- CTRG_03391 (uncharacterized protein)
- CTRG_00755 (C48 family peptidase)
- CKB1 (casein kinase 2 regulatory subunit)
- RTT101 (cullin)
- GIN1 (chromatin-modulating protein)
- RAD7 (UV-damaged DNA-binding protein)
- YBL053 (Ybl053p)
- ESA1 (NuA4 histone acetyltransferase complex catalytic subunit)
- CTRG_02571 (metalloendopeptidase)
- PSY2 (Psy2p)
- MCM1 (transcription factor)
- RAD18 (E3 ubiquitin-protein ligase)
- MMS22 (Mms22p)
- RAD57 (putative DNA-dependent ATPase)
- CTRG_00809 (serine/threonine protein kinase regulatory subunit)
- SHM1 (glycine hydroxymethyltransferase)
- CSM3 (Csm3p)
- TEL1 (DNA-binding protein kinase)
- CTRG_02793 (PIKK family serine/threonine-protein kinase)
- RFX2 (Rfx2p)
- ATG1 (serine/threonine protein kinase)
- SGS1 (ATP-dependent DNA helicase)
- CKB2 (casein kinase 2 regulatory subunit)
- CTRG_00217 (autophagy protein)
- CTRG_03903 (deoxycytidyl transferase)
- RAD52 (recombinase)
- FKH2 (forkhead family transcription factor)

Further genes annotated to more specific terms (71):
- ADAEC (Adaecp)
- APN1 (DNA-(apurinic or apyrimidinic site) lyase)
- APN2 (DNA-(apurinic or apyrimidinic site) lyase)
- CAS1 (ATP-dependent DNA helicase)
- CTRG_00118 (uncharacterized protein)
- CTRG_00333 (uncharacterized protein)
- CTRG_00376 (mismatch repair ATPase)
- CTRG_00417 (multifunctional nuclease)
- CTRG_00481 (uncharacterized protein)
- CTRG_00493 (MutS family protein)
- CTRG_00503 (uncharacterized protein)
- CTRG_00586 (TFIIH/NER complex subunit)
- CTRG_00756 (uncharacterized protein)
- CTRG_00802 (TFIIH/NER complex ATPase/helicase subunit)
- CTRG_00856 (MutS family protein)
- CTRG_01064 (crossover junction endodeoxyribonuclease)
- CTRG_01241 (TFIIH/NER complex subunit)
- CTRG_01802 (peptide-N4-(N-acetyl-beta-glucosaminyl)asparagine amidase)
- CTRG_01837 (DNA-3-methyladenine glycosylase II)
- CTRG_01943 (uncharacterized protein)
- CTRG_01959 (uncharacterized protein)
- CTRG_02224 (uracil-DNA glycosylase)
- CTRG_02403 (uncharacterized protein)
- CTRG_02631 (DNA ligase (ATP))
- CTRG_02789 (uncharacterized protein)
- CTRG_02929 (TFIIH/NER complex subunit)
- CTRG_03756 (methylated-DNA--protein-cysteine methyltransferase)
- CTRG_04789 (ssDNA-dependent ATPase)
- CTRG_05058 (uncharacterized protein)
- CTRG_05493 (TFIIH complex subunit)
- CTRG_05587 (uncharacterized protein)
- CTRG_05704 (uncharacterized protein)
- DCP2 (decapping enzyme complex catalytic subunit)
- DDC1 (Ddc1p)
- EXO1 (Rad2 family nuclease)
- FPG1 (Fpg1p)
- GLC7 (type 1 serine/threonine-protein phosphatase catalytic subunit)
- HAT1 (histone acetyltransferase catalytic subunit)
- HAT2 (Hat2p)
- LIG4 (DNA ligase (ATP))
- MEC1 (protein kinase)
- MEC3 (Mec3p)
- MLH1 (mismatch repair ATPase)
- MLH3 (mismatch repair protein)
- MMS21 (SUMO ligase)
- MOH1 (Moh1p)
- MRE11 (MRX complex nuclease subunit)
- MSH2 (mismatch repair ATPase)
- MSH3 (mismatch repair protein)
- MSH6 (mismatch repair ATPase)
- NTG1 (bifunctional N-glycosylase/AP lyase)
- OGG1 (8-oxoguanine glycosylase)
- PMS1 (ATP-binding mismatch repair protein)
- POL32 (DNA polymerase delta subunit)
- RAD1 (ssDNA endodeoxyribonuclease)
- RAD10 (Rad10p)
- RAD14 (Rad14p)
- RAD2 (ssDNA endodeoxyribonuclease)
- RAD23 (Rad23p)
- RAD3 (TFIIH/NER complex ATP-dependent 5'-3' DNA helicase subunit)
- RAD50 (MRX complex DNA-binding subunit)
- RAD51 (recombinase)
- RAD53 (serine/threonine/tyrosine protein kinase)
- RAD59 (Rad59p)
- RAD9 (chromatin-binding protein)
- SDS22 (type 1 protein phosphatase-activating protein)
- SEF1 (Sef1p)
- SMC1 (cohesin subunit)
- SMC2 (condensin subunit)
- SMC4 (condensin subunit)
- YKU80 (ATP-dependent DNA helicase)
